Organism: Homo sapiens
Source: miRecords validated targets

Validated targets (1):
- DNMT1 (DNA methyltransferase 1): PMID 21565830

microRNA: hsa-miR-342
